Disease: autosomal dominant nonsyndromic deafness 13
Species: Homo sapiens
Database: Alliance of Genome Resources disease annotations
Description: An autosomal dominant nonsyndromic deafness that is characterized by postlingual onset in the second decade of life with mid-frequency hearing loss and has material basis in mutation in the COL11A2 gene on chromosome 6p21.
Identifier: DOID:0110545
Synonyms: autosomal dominant deafness 13; AUTOSOMAL DOMINANT NONSYNDROMIC HEARING LOSS 13; DFNA13
Parent terms: is a autosomal dominant nonsyndromic deafness
Evidence codes: IAGP association of genotype and phenotype; IEA electronic annotation

Associated genes (1):
- COL11A2 (collagen type XI alpha 2 chain): implicated via orthology, IEA based on Col11a2 (Mmu) | implicated, IAGP
